Organism: Homo sapiens
Source: Enrichr library DepMap WG CRISPR Screens Broad CellLines 2019
Set type: genes whose CRISPR knockout reduces the fitness of a cancer cell line
Resource: https://depmap.org/

Genes (293):
AIP, TRNAU1AP, RNF41, OSBP, BTAF1, CD2BP2, WDR83, TRUB2, CATSPER3, PSMD9, SLX9, SRD5A3, CSDE1, NPM3, TAF4, FIS1, SLC4A5, ITGB5, BRD2, CENPP, OR7G2, SNRPA, DNMT1, SHE, PCDHA4,
PYDC1, MRPL30, KLHL3, CD1D, RFFL, RITA1, WRN, H3-5, CBLN1, GPR137, FTMT, CHTOP, DDX39B, KLHDC8A, PRAMEF5, TMEM167A, TMEM127, COX20, ZNF133, SREK1, BORCS8, HJV, PCED1B, KIF20A, FAAP20,
MRPL22, BRD8, MEX3A, SUDS3, TTF1, SAP130, ARHGEF7, MUS81, NPIPB5, MIMS1, DNAJA1, DCAF6, GON4L, PXN, DMRTA2, H2BC21, DET1, NEUROG3, KNTC1, WDR48, SLBP, TVP23C, CCDC144A, COP1, OPA1,
DPY30, BICDL2, OVCA2, NSRP1, RABEP1, HBS1L, LCE3C, MSRB1, PCDHA13, EP300, H2BC3, TBC1D29P, TLCD1, DPH1, EIF3J, MAD2L1BP, SHLD1, FSAF1, NEK6, MMAB, MYB, GTF3C3, MDM2, COX11, NSUN4,
VPS45, TAF6L, ANKRD31, ARID1B, MAP1LC3B, ANKRD11, PLAAT5, VDAC1, INO80B, TXNDC17, DNAJB1, NDUFS1, GPX8, SKIC2, PCNP, CS, LTBP3, ATP6V0D1, CHLSN, GTF2F1, VPS16, COA5, ARMC5, YWHAZ, NFATC2IP,
ANKS6, TMEM82, TWF1, BRMS1, SSB, IGF2BP2, TAF13, FCGR1BP, EED, LCE1E, TBP, POLG, TEAD3, SH3RF2, IFT140, MCM10, CLUH, SGPP1, CTBP2, KRT6A, C2orf69, RANBP3, FDX1, CEPT1, FMO1,
MED31, CTDSP2, TSC22D2, NFYA, SPATA31A5, ASB6, KIF18B, SET, LINC02875, FH, LMAN2, MGAT1, ACOT12, HOXC4, PGLS, RTN2, TPM2, PIGB, KMT5A, ARPC2, EIF2AK4, TADA1, ADAT3, RPL26L1, C18orf32,
CHRNG, CREBBP, MXRA7, ADNP, SKIC3, HSP90AB1, ZBTB39, ASF1B, SLC35G6, EGLN2, PYGO2, YME1L1, SLC13A2, CHTF18, GPR61, VPS72, KCNA10, MED25, STXBP1, RHOA, SDHAF1, PEF1, ADAR, GOLGA6D, SMARCA5,
MBD3L2, ITGAV, MED27, CAB39, LSM1, PAGR1, COQ5, FIG4, HS6ST1, RPUSD4, TSACC, KMT2A, JUN, LARP4, NDUFA3, RGPD4, NXT1, RFK, ZFAND5, ZC3H13, AMER2, KMT2B, TSSK6, TSC2, NDUFA13,
SLC16A5, KRTAP9-2, EXOC2, NAA40, CYFIP1, MRPL24, PRPF39, TRIM49C, PNISR, WDR83OS, COA6, HEATR3, DMKN, PALB2, NMNAT1, TRMT10C, LENG1, PDE6B, JMY, ZNF658, HCFC1R1, SPDYE1, PRAMEF17, COIL, NDUFB3,
PROCA1, KHDC4, HCRTR1, C19orf25, GAS2L2, CEP350, ATXN7L3, DDA1, RPL13A, FANCF, SERF2, ARHGAP9, VAC14, TEFM, STK11, MARCHF5, SCYL1, DHX35, MTF1, CCDC144NL, PTMA, ZZZ3, CABP4, LPAR2, PHF2,
H3-3B, OGFR, PIP5K1A, KMT2D, NAGLU, RPP25L, GOLGA6B, CWF19L1, TMT1A, ETV3, FRA10AC1, MRPS28, XPOT, DIDO1, RPL22L1, ARID3B, GPATCH1, BRIP1

Gene list: HEC-6
